# molybdenum ion binding

Organism: Sus scrofa
Source: Gene Ontology annotations
Aspect: molecular function
Evidence codes: IBA biological aspect of ancestor; IEA electronic annotation

Binding to a molybdenum ion (Mo).

Genes annotated directly (4):
- MOCOS (molybdenum cofactor sulfurase): enables, IEA
- MTARC1 (mitochondrial amidoxime reducing component 1): enables, IEA; IBA
- MTARC2 (mitochondrial amidoxime reducing component 2): enables, IEA; IBA
- SUOX (sulfite oxidase): enables, IEA

Identifier: GO:0030151
Synonyms: Mo ion binding; molybdenum binding
Parent terms: is a transition metal ion binding
